Gene set: bsg
Organism: Homo sapiens
Source: Harmonizome dataset GeneRIF Biological Term Annotations
Set type: biological term
Association: gene-biological term associations from literature-supported statements describing functions of genes
Measurement: association by literature curation
basigin (Ok blood group). The protein encoded by this gene is a plasma membrane protein that is important in spermatogenesis, embryo implantation, neural network formation, and tumor progression. The encoded protein is also a member of the immunoglobulin superfamily. Multiple transcript variants encoding different isoforms have been found for this gene. [provided by RefSeq, Jul 2008] (NCBI Entrez Gene Database, 682)

Genes (12):
- MIR492 (microRNA 492)
- BSG (basigin (Ok blood group))
- AGTR1 (angiotensin II receptor type 1)
- MMP14 (matrix metallopeptidase 14)
- HMMR (hyaluronan mediated motility receptor)
- ERCC1 (ERCC excision repair 1, endonuclease non-catalytic subunit)
- NOTCH1 (notch receptor 1)
- MAPK1 (mitogen-activated protein kinase 1)
- PMPCB (peptidase, mitochondrial processing subunit beta)
- PNPT1 (polyribonucleotide nucleotidyltransferase 1)
- MIRLET7B (microRNA let-7b)
- MMP2 (matrix metallopeptidase 2)
